Disease: congenital nervous system abnormality
Species: Rattus norvegicus
Database: Rat Genome Database disease ontology annotations
Identifier: DOID:2490
Synonyms: congenital neurologic anomaly
Parent terms: is a physical disorder; is a nervous system disease
Child terms with annotated genes: lissencephaly (77); periventricular nodular heterotopia (21); anencephaly (16); neurodevelopmental disorder with structural brain abnormalities and craniofacial abnormalities (1); progressive microcephaly with simplified gyral pattern and cerebellar hypoplasia (1); subcortical band heterotopia (5); tubulinopathy (2); microcephaly (806); holoprosencephaly (43); ECTODERMAL DYSPLASIA WITH FACIAL DYSMORPHISM AND ACRAL, OCULAR, AND BRAIN ANOMALIES (1)
Further genes annotated only to more specific terms: 897
Evidence codes: ISS sequence or structural similarity

Genes annotated directly (1):
- Eml1 (EMAP like 1): ISS from MouseDO
